Organism: Rattus norvegicus
Source: Rat Genome Database disease ontology annotations
Evidence codes: ISO sequence orthology

Genes annotated directly (1):
- Mbl2 (mannose binding lectin 2): ISO from CTD; ISO from OMIM; ISO from ClinVar PMID:1304173

Disease: Mannose-Binding Protein Deficiency
Identifier: DOID:9000431
Synonyms: LCAPD1; LECTIN COMPLEMENT ACTIVATION PATHWAY, DEFECT IN, 1; Mannose-Binding Lectin Deficiency; Mannose-Binding Lectin Protein Deficiency; MBL2 Deficiency; MBL2-RELATED CONDITION
Parent terms: is a inherited metabolic disorder; is a Lectin Complement Activation Pathway Defects
